Organism: Homo sapiens
Source: GeneSigDB
Tissue: Brain
Study organism: Human
Platform: Affymetrix human genome U133 (HG-U133A and HG-133B)
Source paper: PMID 18322470, Table61

Genes (7):
- NPAT (nuclear protein, coactivator of histone transcription)
- RBL2 (RB transcriptional corepressor like 2)
- CCNE2 (cyclin E2)
- TFDP1 (transcription factor Dp-1)
- CCND1 (cyclin D1)
- CCND2 (cyclin D2)
- PHB1 (prohibitin 1)

Signature: Brain_Katsel08_10genes
Table 6. Expression analysis of the cell cycle genes in ACG. Tissue samples from the ACG of controls (N=34) and SZ (N=45) were analyzed by qPCR. FC Ratio--fold change ratios represent the ratio of geometric means for each gene to the three housekeeping genes in SZ/control (+) and in control/SZ ( ) values. SZtotalFall the subjects with SZ. SZOFF (N=10)-subjects with SZ  whose neuroleptic treatment was discontinued for at least 4 weeks prior to death.
